# ZNF563 (zinc finger protein 563)

Organism: Homo sapiens
Source: DoRothEA, low-confidence levels D and E
Confidence scale: A (highest, curated) to E (lowest, predicted from motifs or co-expression)

Confidence E, positive mode of regulation (537):
CIART, FAM78B, BRPF3, SLC30A1, ATP1A2, CDK14, FLT1, NSD3, TMEM187, TCIRG1, KAT2B, CTU2, VSIR, SEPTIN9, PARD6A, R3HCC1L, OTOF, ARGLU1, SOX9, GTPBP6, ABHD10, NKX3-2, USP18, ZNF823, KSR1,
TSC22D4, SLC1A4, NT5DC2, BARHL1, TRPM2, CLEC18B, CLCNKA, MATK, VSIG10, LCA5, SH3RF3, E2F7, RACK1, RNF138, TMEM70, EIF4G1, NHSL3, AKIRIN1, CTNND2, ABTB2, CACNB3, PLEKHG4B, BAIAP2L2, XKR4, SMPD4,
GIN1, JPH3, JAG2, BCAP31, RASL11A, PARP16, IMMP1L, XYLT2, SCN1B, HMGCL, H1-4, MITD1, MRPL38, PITX1, NTNG1, TAMALIN, F2, MAFF, FIGN, GABARAPL2, TMEM39B, FAM168A, DRD2, CCDC33, P2RY11,
PKMYT1, BPIFA2, CYBA, UFSP2, C14orf180, HSPB6, GPR39, CUX1, FGD1, IL22, PANK2, HNF4G, TMEM263, RALGDS, MICA, APC, ERCC5, PLA2G15, TCP11L1, ZNF775, MYG1, DNAAF11, TUBB2A, WDR18, CCNI,
BAG4, SAP130, TCEA2, ZNF227, DOC2A, APBA2, MAP6, ZNF331, CHRD, HNRNPR, TCEAL3, TFB1M, CHSY3, TUBG1, NAA35, GTF2H5, RNF166, ADGRL3, CCND3, CFAP20DC, ZNF788P, MCEE, ZFP62, CHRNA2, PEX14,
PDF, GSDMD, ZNF816, LYSMD1, ZNF414, NUMA1, PTPRF, SMTN, AKAP17A, ZNF571, PPM1H, GPR50, PPP1R36, ST20-MTHFS, PNPLA3, ALKBH1, PPP2R5A, GLDC, ZNF442, C4orf36, PCGF5, ZNF729, FAF1, ZFP14, POC5,
SERAC1, MOB2, TLCD5, MCM9, REEP5, SRCAP, ATP5PD, ABHD1, NCALD, EIF3I, WDR70, SLC26A10P, USP7, TMEM184A, HSPB7, ZFPM2, MEAK7, STK36, CRLF3, SEMA6D, ZKSCAN4, SHLD1, HCRTR1, RAB17, ADPRM,
TMEM107, CPM, MTIF3, GLT8D1, RASAL3, DLG3, RAB33A, ANKRD16, SLC12A2, TAMM41, SETD4, QTGAL, CHAT, TTC9C, CACYBP, FAM162A, ZNF613, NFASC, C3orf70, SIAH1, SLC6A7, SPACA1, ZNF70, ARFGEF2, ZNF627,
MED15, UNC5A, SETD3, PRKCI, TSSC4, IL12RB1, ZNF526, GPR37L1, C22orf31, DNAJC28, C8orf44-SGK3, CD2BP2, SLC25A4, ATP5IF1, RASGRF2, GALNT14, NISCH, MYADM, RPS18, SYT8, TMC6, SAMD8, APBA1, STARD3NL, AP4S1,
GEMIN2, NCOR2, TCEANC2, ELMOD1, FKBP9, NDRG4, NEU4, SFTPC, ZMYND15, EP300, AKT1, BEGAIN, CFAP157, HAUS4, CCM2, TUBB3, PSMA4, LRFN3, DPY30, STRN3, BMP3, SBSN, PCSK9, C8orf44, KCTD10,
EXOSC3, CBARP, TMEM116, NMT1, C1R, TAGLN2, MAN1A2, COL18A1, WAPL, ARV1, SMG8, CCAR2, MYO5A, TMEM86B, STX5, METTL6, B4GALT4, APOB, SULT1A2, HCFC1, LSR, ULBP2, C14orf93, FAM20C, CCNDBP1,
CALY, PIWIL4, RAB20, FOXS1, ERVW-1, TIGD1, GTF2H2C, PROSER3, C12orf76, SWI5, SLC7A1, TNNT2, RB1, SIPA1, IFIT2, UBE3B, HDAC5, NBEAL2, WIPF3, ZNF254, AP3M2, ROGDI, PAEP, ADK, ZFP90,
MKKS, MTA3, NUDT19, MSTO1, KCNG2, FAAP20, AMOT, ARHGEF4, DYSF, PGGHG, IL15RA, CLK3, MYL3, EEF1D, CHRAC1, CAPRIN1, PLPP6, MAPK8IP1, PHOSPHO1, ARPC1A, LCMT1, CYC1, ZNF431, SYT2, AP3M1,
SPATA7, GIPC3, THUMPD2, RUBCNL, THEMIS2, DERL3, MGAT1, C9orf85, USP43, SH3TC1, ZNF607, CYP19A1, BLOC1S5, TIAM2, GLI4, PASK, YWHAZ, XPA, ARHGAP23, CXCR6, ZNF17, PACS1, CPEB1, UBE2E3, IDS,
RBM12B, SNAPC3, DDB2, PTP4A3, BTG4, ZMYM5, HGF, HECW2, EXOSC1, SPATA2, ZNF346, TLE3, AMPD3, DNAJB5, TGDS, CLEC5A, CLDN18, ZC3H12A, PDILT, UNC80, ARHGDIA, NARS2, ZNF493, AKR1E2, ZBTB35,
FAM185A, CACNA1B, CYB561D1, REPIN1, KYAT1, GDPD1, SEMA4B, VPS37D, FAM220A, ZNF43, PLXNA1, ARL1, FSAF1, KCNK9, VAV2, SNX20, PRKCH, POFUT3, CNN3, TXNRD1, FHL1, ING4, ST7L, PGAP6, E2F5,
MCF2L, CERS6, AP4E1, ITGAE, VPS54, THBS3, ST20, ATP7B, PARD6B, SYTL2, MIEF1, CDKN3, NDRG3, ZNF821, PDZD2, ANKRD44, E2F6, MC1R, RUNX2, MYRIP, LY6E, CACNA2D3, SLC2A4RG, ZNF443, SMIM8,
CCPG1, EVPL, ZNF436, RCC2, MAP1LC3A, TMEM52B, TRMT10B, ABCA2, NKPD1, TMEM259, ZNF710, TPST1, ZNF184, OARD1, ANKRD11, PLXNB2, DISP2, ZNF433, EED, NRTN, LRRD1, DNM2, ZNF429, IFT140, ZBED11,
FUT4, CCDC88B, CCNK, NCK1, NR5A2, KRT81, COMMD3, SULT1A1, CXCR4, EEF1AKMT3, PEX6, ESR2, ECI1, CLINT1, KLF10, MCRIP2, PTK7, ORC5, ZNF90, BCL11A, FAM53C, NCCRP1, SLC25A40, DVL2, ST6GALNAC6,
MTX1, BMP8B, ZNF827, ELOVL2, JAK2, TDRP, SLCO4A1, AGTRAP, TSPOAP1, RNF25, PPARGC1B, CHRNE, VILL, GNAI2, NDUFB10, ATP6V1C2, NPRL2, SOX1, KBTBD3, SLC4A4, NUDT2, ZNF30, RUSC1, RIN3, KRT10-AS1,
ZGLP1, DGKZ, ZNF790, ZBED8, ATAD3B, TPM1, IRS4, PHF12, ADAMTS13, PTCD2, PACC1, SCN7A, IFIH1, RAVER1, PABPC3, C5orf34, CAMTA1, ZNF616, C1orf50, ZNF774, MYT1, PIERCE2, METTL23, GPATCH1, SHISA5,
BEX2, MAMLD1, GATA5, CMC1, SREBF1, ARSI, ZNF799, TRAM2, ATP6V0B, KRT86, UGP2, ORMDL3
